Organism: Rattus norvegicus
Source: Alliance of Genome Resources disease annotations
Evidence codes: IEA electronic annotation

Associated genes (1):
- Tars2 (threonyl-tRNA synthetase 2, mitochondrial): implicated via orthology, IEA based on TARS2 (Hsa)

Disease: combined oxidative phosphorylation deficiency 21
A combined oxidative phosphorylation deficiency characterized either by onset within the first months of life of severe hypotonia, failure to thrive, epilepsy, and early death or by onset after 6 months of life with a milder course and longer survival that has material basis in homozygous or compound heterozygous mutation in the TARS2 gene on chromosome 1q21.2.
Identifier: DOID:0111465
Synonyms: COMBINED OXIDATIVE PHOSPHORYLATION DEFECT TYPE 21; COXPD21
Parent terms: is a autosomal recessive disease; is a combined oxidative phosphorylation deficiency
